3-hydroxy-2-methylbutyryl-CoA dehydrogenase activity
Homo sapiens, Gene Ontology annotations

Catalysis of the reaction: NAD+ + 2-methyl-3-hydroxybutyryl-CoA = NADH + H+ + 2-methylaceto-acetyl-CoA.

Identifier: GO:0047015
Parent terms: is a oxidoreductase activity, acting on the CH-OH group of donors, NAD or NADP as acceptor
Aspect: molecular function
Evidence codes: EXP inferred from experiment; IDA direct assay; IEA electronic annotation

Genes annotated directly (1):
- HSD17B10 (hydroxysteroid 17-beta dehydrogenase 10): enables, IDA PMID:18996107; IDA PMID:19706438; EXP PMID:20077426; IEA
